heparan sulfate proteoglycan metabolic process
Sus scrofa, Gene Ontology annotations

The chemical reactions and pathways involving heparan sulfate proteoglycans, which consist of a core protein linked to a heparan sulfate glycosaminoglycan. The heparan sulfate chain is composed of the repeating disaccharide unit beta-(1,4)-N-acetyl-D-glucosamine-alpha-(1,4)-hexuronic acid, the former being either sulfated or deacetylated on its amino group as well as sulfated on one of its hydroxyl groups, and the latter being a mixture of sulfated and nonsulfated D-glucuronic and L-iduronic acids.

Identifier: GO:0030201
Synonyms: heparan sulfate proteoglycan metabolism; heparan sulphate proteoglycan metabolic process; heparan sulphate proteoglycan metabolism
Parent terms: is a proteoglycan metabolic process
Child terms with annotated genes: heparan sulfate proteoglycan biosynthetic process (22); heparan sulfate proteoglycan catabolic process (11)
Aspect: biological process
Evidence codes: IEA electronic annotation

Genes annotated directly (2):
- SULF2 (sulfatase 2): involved in, IEA
- SULF1 (sulfatase 1): involved in, IEA

Further genes annotated to more specific terms (31):
- B3GALT6 (beta-1,3-galactosyltransferase 6)
- HS3ST6 (heparan sulfate-glucosamine 3-sulfotransferase 6)
- HS3ST2 (heparan sulfate-glucosamine 3-sulfotransferase 2)
- SGSH (N-sulfoglucosamine sulfohydrolase)
- HS3ST3A1 (heparan sulfate-glucosamine 3-sulfotransferase 3A1)
- IDS (iduronate 2-sulfatase)
- EXT2 (exostosin glycosyltransferase 2)
- GLCE (glucuronic acid epimerase)
- GNS (glucosamine (N-acetyl)-6-sulfatase)
- LOC100154844 (heparan-alpha-glucosaminide N-acetyltransferase)
- XYLT2 (xylosyltransferase 2)
- HS3ST4 (heparan sulfate-glucosamine 3-sulfotransferase 4)
- GUSB (glucuronidase beta)
- EXT1 (exostosin glycosyltransferase 1)
- HPSE (heparanase)
- NDST4 (N-deacetylase and N-sulfotransferase 4)
- HS3ST1 (heparan sulfate-glucosamine 3-sulfotransferase 1)
- GPC1 (glypican 1)
- NAGLU (N-acetyl-alpha-glucosaminidase)
- NDST2 (N-deacetylase and N-sulfotransferase 2)
- XYLT1 (xylosyltransferase 1)
- HS3ST3B1 (heparan sulfate-glucosamine 3-sulfotransferase 3B1)
- EXTL1 (exostosin like glycosyltransferase 1)
- HGSNAT (heparan-alpha-glucosaminide N-acetyltransferase)
- NDST3 (N-deacetylase and N-sulfotransferase 3)
- HS2ST1 (heparan sulfate 2-O-sulfotransferase 1)
- HS6ST3 (heparan sulfate 6-O-sulfotransferase 3)
- UGDH (UDP-glucose 6-dehydrogenase)
- HS3ST5 (heparan sulfate-glucosamine 3-sulfotransferase 5)
- EXTL3 (exostosin like glycosyltransferase 3)
- HS6ST1 (heparan sulfate 6-O-sulfotransferase 1)
